abolished chromatin silencing at centromere inner repeat
Schizosaccharomyces pombe, PomBase single-locus phenotype annotations

A cellular process phenotype observed in the vegetative growth phase of the life cycle in which chromatin silencing does not occur at centromere inner repeat regions.

Identifier: FYPO:0007335
Synonyms: abolished chromatin silencing at centromere imr; abolished chromatin silencing at centromere inner repeat during vegetative growth; abolished chromatin silencing at centromeric inner repeat region; abolished heterochromatin silencing at centromere inner repeat; chromatin silencing at centromere inner repeatabolished
Parent terms: is a abnormal chromatin silencing at centromere; is a abolished chromatin silencing

Genes whose perturbation gives this phenotype (3):
- lid2 (Lid2 complex histone demethylase subunit Lid2): lid2-j (unknown, Not assayed or wild type, cell growth assay) PMID:18957202
- ers1 (RNA-silencing factor Ers1): ers1delta (deletion, reporter gene assay) PMID:18658154
- cid14 (TRAMP complex poly(A) polymerase subunit Cid14): cid14delta (deletion, reporter gene assay) PMID:17512405
